Organism: Homo sapiens
Source: GenCC gene-disease validity submissions

Genes (1):
- ALG6 (ALG6 alpha-1,3-glucosyltransferase): definitive (autosomal recessive, ClinGen) PMID:10359825 PMID:10914684; strong (autosomal recessive, Labcorp Genetics (formerly Invitae)) PMID:10359825 PMID:10924277; definitive (autosomal recessive, Myriad Women's Health); supportive (autosomal recessive, Orphanet) PMID:20301507; 3 more

Disease: ALG6-congenital disorder of glycosylation 1C
Identifier: MONDO:0011291
